Organism: Caenorhabditis elegans
Source: WormEnrichr library GO Biological Process 2018
Set type: genes annotated to a Gene Ontology biological process

Genes (9):
bub-1, bub-3, czw-1, knl-1, mdf-1, mdf-2, npp-21, san-1, spdl-1

Set: mitotic spindle assembly checkpoint (GO:0007094)
